positive regulation of apoptotic signaling pathway (GO:2001235)
Caenorhabditis elegans, WormEnrichr library GO Biological Process 2018

Set type: genes annotated to a Gene Ontology biological process

Genes (14):
- C32B5.13 (Peptidase C1A papain C-terminal domain-containing protein)
- C32B5.7 (Peptidase C1A papain C-terminal domain-containing protein)
- cpl-1 (Cathepsin L-like)
- K02E7.10 (Peptidase C1A papain C-terminal domain-containing protein)
- R07E3.1 (Papain family cysteine protease;Pept_C1 domain-containing protein)
- R09F10.1 (Papain family cysteine protease)
- rps-3 (Small ribosomal subunit protein uS3)
- tag-329 (Cysteine proteinase)
- Y113G7B.15 (Pept_C1 domain-containing protein)
- Y39B6A.34 (APOPT family protein Y39B6A.34, mitochondrial;COA8 family protein Y39B6A.34, mitochondrial)
- Y51A2D.1 (Pept_C1 domain-containing protein)
- Y51A2D.8 (Cysteine proteinase)
- Y71H2AM.25 (Peptidase C1A papain C-terminal domain-containing protein)
- Y71H2AR.2 (Peptidase C1A papain C-terminal domain-containing protein)
